Organism: Homo sapiens
Source: Orphanet rare diseases and associated genes

Associated genes (1):
- DCAF8 (DDB1 and CUL4 associated factor 8): disease-causing germline mutation(s), PMID:24500646

Disease: Autosomal dominant Charcot-Marie-Tooth disease type 2 with giant axons
A rare subtype of axonal hereditary motor and sensory neuropathy characterized by distal muscle weakness and atrophy (principally of peroneal muscles) associated with distal sensory loss (tactile, vibration), pes cavus present since infancy or childhood, and axonal swelling with neurofilament accumulation on nerve biopsy. Other features may include hand muscle involvement, hypo/arreflexia, gait disturbances, muscle cramps, toe abnormalities and mild cardiomyopathy.
Identifier: ORPHA:401964
Parent terms: is a Autosomal dominant Charcot-Marie-Tooth disease type 2
